Gene set: VEGFA-VEGFR2 Pathway
Species: Homo sapiens
Database: Harmonizome dataset Reactome Pathways 2014
Link: http://www.reactome.org/PathwayBrowser/#/R-HSA-4420097
Set type: pathway

Genes (105):
ABI1, ABI2, AKT1, AKT2, AKT3, AXL, BAIAP2, BCAR1, BRK1, CALM1, CAV1, CDC42, CDH5, CDK1, CRK, CTNNA1, CTNNB1, CTNND1, CYBA, CYBB, CYFIP2, DOCK1, ELMO1, ELMO2, FYN,
HRAS, HSP90AA1, HSPB1, IL6, IL6R, IL6ST, ITGAV, ITGB3, ITPR1, ITPR2, ITPR3, JAK1, JAK2, JUP, KDR, KRAS, MAP2K1, MAP2K2, MAPK1, MAPK11, MAPK12, MAPK13, MAPK14, MAPK3, MAPKAP1,
MAPKAPK2, MAPKAPK3, MLST8, MTOR, NCF1, NCF2, NCF4, NCK1, NCK2, NCKAP1, NOS3, NRAS, PAK1, PAK2, PAK3, PDPK1, PIK3CA, PIK3CB, PIK3R1, PIK3R2, PLCG1, PRKACA, PRKACB, PRKACG, PRKCA,
PRKCB, PRKCD, PRKCZ, PTK2, PTK2B, PTPN11, PXN, RAC1, RAF1, RASA1, RHOA, RICTOR, ROCK1, ROCK2, SH2D2A, SHB, SHC2, SPHK1, SRC, THEM4, TRIB3, TYK2, VAV1, VAV2, VAV3,
VEGFA, WASF1, WASF2, WASF3, YWHAB
